# elf5

Organism: Homo sapiens
Source: Harmonizome dataset GeneRIF Biological Term Annotations
Set type: biological term
Association: gene-biological term associations from literature-supported statements describing functions of genes
Measurement: association by literature curation

E74-like factor 5 (ets domain transcription factor). The protein encoded by this gene is a member of an epithelium-specific subclass of the Ets transcritpion factor family. In addition to its role in regulating the later stages of terminal differentiation of keratinocytes, it appears to regulate a number of epithelium-specific genes found in tissues containing glandular epithelium such as salivary gland and prostate. It has very low affinity to DNA due to its negative regulatory domain at the amino terminus. Several alternatively spliced transcript variants encoding different isoforms have been described for this gene. [provided by RefSeq, Jul 2011] (NCBI Entrez Gene Database, 2001)

Genes (2):
ELF5 SNAI2
